# adenylyltransferase activity

Organism: Homo sapiens
Source: Gene Ontology annotations
Aspect: molecular function
Evidence codes: IDA direct assay; IEA electronic annotation; TAS traceable author statement

Catalysis of the transfer of an adenylyl group to an acceptor.

Genes annotated directly (3):
- TENT4A (terminal nucleotidyltransferase 4A): enables, TAS; IEA
- TENT4B (terminal nucleotidyltransferase 4B): enables, TAS
- MOCS3 (molybdenum cofactor synthesis 3): enables, IDA (has input URM1) PMID:22453920; IEA

Further genes annotated to more specific terms (27):
ABL1, COASY, FHIT, FICD, FLAD1, GARS1, GPHN, KARS1, MTPAP, NMNAT1, NMNAT2, NMNAT3, OAS1, OAS2, OAS3, PAPOLA, PAPOLB, PAPOLG, PAPSS1, PAPSS2, SELENOO, TENT2, TENT5A, TENT5B, TENT5C,
TENT5D, TUT1

Identifier: GO:0070566
Parent terms: is a nucleotidyltransferase activity
Child terms with annotated genes: nicotinamide-nucleotide adenylyltransferase activity (3); 2'-5'-oligoadenylate synthetase activity (3); ATP:ADP adenylyltransferase activity (1); FMN adenylyltransferase activity (1); nicotinate-nucleotide adenylyltransferase activity (4); pantetheine-phosphate adenylyltransferase activity (1); sulfate adenylyltransferase activity (2); adenylylsulfate-ammonia adenylyltransferase activity (1); molybdopterin adenylyltransferase activity (1); molybdopterin-synthase adenylyltransferase activity (1); AMPylase activity (2); ATP:ATP adenylyltransferase activity (1); poly(A) RNA polymerase activity (12)
